Set: UBA6-AS1
Species: Homo sapiens
Database: Enrichr library lncHUB lncRNA Co-Expression
Set type: genes whose expression correlates most with the named gene across public RNA-seq samples
Resource: https://amp.pharm.mssm.edu/lnchub/

Genes (100):
ZNF79 RCHY1 MLANA ATP6V1D TMEM192 FAM114A2 COQ7 ATP6V1G1 ZBED11 TBC1D14 ZNF132 NUDT9 SLC45A2 ZNF547 OR9G1 PARVB ASTN2 MYEF2 UFSP2 C4orf36 TMEM129 ZNF773 ZBED8 TMEM268 SEC22C
CCDC179 GIN1 RXYLT1 MAPDA GATB HEMK2 HELQ SCFD2 VAT1 HERC3 PYURF PLD6 FBXL9P ATP7A GNPDA2 GMPR PLA2G12A PIP4P2 ARL6 SLC24A5 POMGNT1 MTFR1L NSG1 DHRS7 TFAP2A
CPEB2 TIGD6 HAGHL PIGY SLC25A17 RNF14 OCIAD1 THAP9 ZBED8L TANGO2 SMIM7 PPT2 PIGH BCL2L13 ZFYVE1 LYSET SOX10 ST3GAL6 USP51 LAMTOR3 TMEM128 NRG2 PCNX4 BBS4 DUSP15
CENPBD1P SNCA ABHD10 OSGEPL1 SERINC4 ZNF749 COX18 TATDN3 APH1B RWDD4 PRKAG1 CLCN7 DET1 ATP6AP1 VEGFB HPS4 MITF ZNF2 ATP6V1E1 PEX12 TADA2B INTS12 HMGXB3 TTLL1 THAP6
